microRNA set: wybutosine biosynthetic process (GO:0031591)
Species: Homo sapiens
Database: miEAA, GO Annotations indirect mature

microRNAs (35):
hsa-miR-1179, hsa-miR-24-3p, hsa-miR-875-5p, hsa-miR-129-5p, hsa-miR-506-5p, hsa-miR-4495, hsa-miR-6828-5p, hsa-miR-1252-3p, hsa-miR-4476, hsa-miR-5571-5p, hsa-miR-6769a-3p, hsa-miR-5007-3p, hsa-miR-3144-3p, hsa-miR-1236-3p, hsa-miR-6769b-3p, hsa-miR-3646, hsa-miR-6515-3p, hsa-miR-6715b-3p, hsa-miR-328-3p, hsa-miR-892c-5p, hsa-miR-6888-5p, hsa-miR-6892-3p, hsa-miR-6074, hsa-miR-193b-3p, hsa-miR-26a-5p,
hsa-miR-4749-3p, hsa-miR-93-5p, hsa-miR-6876-5p, hsa-miR-4778-3p, hsa-miR-6758-3p, hsa-miR-3183, hsa-miR-4723-3p, hsa-miR-4266, hsa-miR-505-3p, hsa-miR-3121-5p
